Plasma cell, Bronchoalveolar system
Homo sapiens, CellMarker 2.0

Cell Ontology: CL:0000786
Papers: Re-analysis of Single Cell Transcriptome Reveals That the NR3C1-CXCL8-Neutrophil Axis Determines the Severity of COVID-19. Frontiers in immunology 2020 (PMID 32983174)
Tissue: Bronchoalveolar system
Condition: normal

Marker genes (2):
- IGHG4 (immunoglobulin heavy constant gamma 4 (G4m marker)): experiment (PMID 32983174)
- MZB1 (marginal zone B and B1 cell specific protein): experiment (PMID 32983174)
